Organism: Homo sapiens
Source: ChEA3 tissue library, retina
Content: genes co-expressed with the factor in samples of this tissue

Co-expressed genes (300):
STKLD1, GGNBP1, GVQW1, RP11-157K17.5, PRH2, GJD4, RPS20P22, ZPBP2, GPR21, AP004289.1, LDHAL6A, AC019070.1, RP11-114M5.1, NDUFA5P2, CTD-2179L22.1, NANOGP5, SLC23A1, RP11-173G21.1, PTP4A1P6, RP11-631M6.3, KCNMB3, MSS51, EBLN2, SPATA1, AC008914.1,
PRDM9, HDAC1P2, RP11-100G15.12, RP11-188C12.2, RP3-415N12.1, SHOC1, ADH6, RP11-648O15.1, AP000641.1, AC140076.1, AC009967.3, UBE3D, RP11-357G3.1, TTC16, RAD17P2, CLDN18, CTD-2381F24.1, RP11-235P11.1, ZNF859P, RP11-673D15.7, AC000367.1, RP11-317B17.4, RP11-477E3.2, RP11-393I2.2, TAF9BP1,
RP11-214K3.5, ANGPTL3, TAS2R18P, ZNF90P1, TNRC18P1, RP11-705C15.2, RP3-472M2.2, RP3-509L4.3, OTUD4P1, ILF2P1, RP4-633I8.3, PRSS37, TAS2R3, DCLRE1C, CTD-2339M3.1, AL365202.1, CD160, ZNF75BP, RPL7P7, RP11-46A10.8, IARS2P1, MCCD1, RP11-504G3.4, AC069063.2, RP11-144C15.1,
C10orf67, KNOP1P2, MRPL22P1, AC003989.4, AP004289.2, AC003989.3, RP11-420K10.1, AC073052.1, RP11-576C12.1, AC006994.1, RP11-474L11.5, TAS2R4, AC097721.1, RBBP4P2, RP11-820K3.2, TRIM17, RP11-767L7.2, AC114812.9, SLC2A3P4, RP11-46A10.6, RP11-175B9.2, RAG2, PRSS48, TCL1A, TAS2R19,
PNPT1P1, CBX5P1, TMPRSS11CP, HNRNPCP7, OGFOD1P1, RP11-351O1.4, RP11-677M14.6, MAPK6P3, RP11-477L16.2, HSPE1P13, RP11-445J14.1, C11orf16, RP11-124D2.7, SUMO2P16, NUTM2G, OR2AK2, TAS2R46, NDUFB11P1, RP4-591B8.2, RP11-972L6.2, RP11-797J4.1, AC010886.2, RP11-767L7.1, RP11-160A9.3, TNPO1P1,
RP11-337A23.5, RP5-916O11.3, ATP5PBP1, GTF2IP11, RPS15AP10, TAS2R13, PHB1P6, PSAPL1, RP5-1147A1.2, KRR1P1, CLDN20, SUMO4, AC130709.1, RP11-99A14.1, RP11-123N4.4, GARIN6, AC079807.3, RP11-289A15.1, COLEC11, AC069063.1, RP11-174F8.1, APOBEC4, AC073109.2, CTC-250P20.2, RP11-532F6.2,
FABP7P1, RP11-631M21.7, TAS2R31, GNRHR, RP11-342L8.2, AC005042.2, SLC60A2, DUTP7, GAPDHP42, RP11-453E17.4, ZNF619, TRMT44, CTD-2301A4.3, BTF3P12, HNRNPRP1, ATP1B1P1, RP11-216N14.5, RP11-674I16.1, SPDYA, MSANTD1, TMEM14EP, RIMKLBP2, OFD1P17, RP11-453N18.1, TAS2R20,
RNF133, AF131215.1, PPP1R8P1, MORF4L1P4, RP11-974F13.5, SEPTIN7P6, HSPD1P14, AC159540.14, RP11-312B8.2, MORN1, SAMM50P1, ATG12P2, CHRNG, SUGT1P2, SNRPGP18, CEP164P1, AP004290.1, TAS2R12P, OSBPL9P4, GPR171, RP11-608O8.2, MKRN2OS, AC002429.4, RP11-815J4.6, BMS1P2,
AC006461.2, CCDC142, ETF1P2, IFIT1B, RP11-2J18.1, CIMIP7, RP11-568G11.4, RP11-30B1.1, RP11-95I19.2, CTD-2651B20.5, AC007000.10, RP11-731D1.1, C3orf49, RPS3AP42, RP11-439E19.6, ACSBG1, C1GALT1P1, AKAP19, PCDHGB9P, AGBL3, RP4-728D4.3, RP11-688H10.1, RP11-483G21.3, CTD-2349B8.1, GPR83,
LRRC19, SLC2A3P2, RP11-320P11.1, GUSBP2, RP11-603K19.1, ENPP7P10, AC092881.1, RP11-767N6.2, RP11-290L1.4, PRDX2P3, AC074367.1, CYSLTR2, TAS2R50, RPL21P32, RP11-83A24.1, SRP72P2, NRBF2P5, MORF4L1P1, CC2D2B, GUSBP4, RP11-432B6.1, SMARCE1P1, RP11-232D9.4, ZNF786, RP11-20P5.2,
PVRIG, RP11-673D15.8, CTSLP2, PIGFP2, RP11-144O23.8, RP11-201O14.1, KRT18P63, GS1-165B14.2, IRGM, RPL12P31, HMGB1P41, PLG, RP4-814D15.1, RP11-380G5.3, XX-CR54.1, ECT2L, RP11-677N16.1, RP11-214J9.1, RBM22P4, HSPA8P19, RP11-62E14.2, RPL17P19, PCDHGB8P, RP11-395C17.1, HIGD1C,
CFL1P1, DCD, AL353662.1, BOLA2P3, RP11-144C15.2, ABT1P1, SCAND3P1, TRPM5, RP11-613F22.6, RP11-484D2.3, RP11-484L7.1, FLG2, CTAGE14P, TAS2R15P, AFG2A, RP11-209D20.2, PHB1P13, CTC-287O8.1, AC073410.1, ZNF485, SBF1P1, OR4F3, TAS2R64P, RP11-820K3.4, AC069213.4

Transcription factor: ZSCAN4 (zinc finger and SCAN domain containing 4)
